# Buflomedil

Organism: Homo sapiens
Source: DSigDB
Evidence: PubChem bioassay activity

Targets (2):
- CYP2D6 (cytochrome P450 family 2 subfamily D member 6 (gene/pseudogene)): Potency 7.9433 uM
- EHMT2 (euchromatic histone lysine methyltransferase 2): Potency 9.5812 uM
